lipodystrophy
Homo sapiens, GenCC gene-disease validity submissions

Identifier: MONDO:0006573

Genes (9):
- ADRA2A (adrenoceptor alpha 2A): limited (autosomal dominant, Ambry Genetics)
- AGPAT2 (1-acylglycerol-3-phosphate O-acyltransferase 2): definitive (autosomal recessive, ClinGen) PMID:12765973 PMID:21051554
- BSCL2 (BSCL2 lipid droplet biogenesis associated, seipin): definitive (autosomal recessive, ClinGen) PMID:18057387 PMID:18458148; strong (autosomal recessive, PanelApp Australia) PMID:11479539 PMID:14981520
- CAV1 (caveolin 1): limited (autosomal dominant, ClinGen) PMID:18237401
- CAVIN1 (caveolae associated protein 1): definitive (autosomal recessive, ClinGen) PMID:18840361 PMID:19726876
- LAMA4 (laminin subunit alpha 4): limited (autosomal recessive, LiferaOmics)
- LMNA (lamin A/C): definitive (semidominant, ClinGen) PMID:15298354 PMID:16636128
- PPARG (peroxisome proliferator activated receptor gamma): definitive (semidominant, ClinGen) PMID:10622252 PMID:11788685
- SUPT7L (SPT7 like, STAGA complex subunit gamma): limited (autosomal recessive, Ambry Genetics); limited (autosomal recessive, PanelApp Australia) PMID:38592547
